Fatty acid metabolism
Rattus norvegicus, Reactome, Enrichment Map gene sets

Identifier: R-RNO-8978868.1
Note: members projected from human orthologs

Genes (159):
Akr1c2, Acot3, Acads, Pla2g4a, Hadh, Echs1, Cyp4f18, Acot2, Gpx1, Cyp4f1, Cpt1a, Tecr, Cyp1b1, Alox5, Hsd17b12, Hacd1, Cbr1, Acox2, Fasn, Hacl1, Prkag2, Decr2, Ppt2, Acadvl, Abcd1,
Cyp4a2, Aloxe3, Ptges, Mid1ip1, Cyp4a1, Cyp4f4, Cyp2j3, Elovl7, Elovl6, Scd2, Hpgds, Abcc1, Hacd3, Acadl, Cbr4, Gpx2, Aldh3a2, Acsl4, Alox12b, Mcee, Cpt2, Pccb, Pecr, Acsf3, Ggt5,
Acot1, Cyp4b1, Tecrl, Nudt19, Mcat, Acsf2, Acot5, Acot8, Mmaa, Mecr, Cyp2j16, Mapkapk2, Elovl3, Hsd17b4, Eci2, Thrsp, Morc2, Gpx4, Pon1, Pon2, Faah, Cpt1b, Hadhb, Acaca, Fads1,
Cyp4a3, Ppard, Akr1c1, Them4, Crat, Dpep1, Elovl2, Elovl1, Alox12, Awat1, Ephx2, Rpp14, Hsd17b3, Fads2, Acot12, Acbd4, Hao2, Alox5ap, Elovl5, Acsl3, Cyp1a1, Slc25a20, Ggt1, Acbd5, Ppt1,
Alox15, Acsbg1, Pctp, Acsl1, Dbi, Ndufab1, Acly, Acsl5, Acot7, Amacr, Phyh, Crot, Ptgis, Ltc4s, Cyp4a8, Prkab2, Rxra, Acox3, Cyp1a2, Cyp2u1, Acoxl, Acot13, Hsd17b8, Acaa2, Dpep2,
Ptges2, Pcca, Slc27a2, Ptgs2, Cyp2c66, Ptges3, Ehhadh, Acot4, Pon3, Acaa1b, Mlycd, Lta4h, Eci1, Mmut, Tbxas1, Alox15b, Cyp4f40, Ptgds, Hadha, Acsl6, Decr1, Acox1, Hacd4, Cyp8b1, Ptgs1,
Them5, Slc22a5, Scp2, Acot9, Acsbg2, Acbd6, Acadm, Acot11, Acad11
